# NUP50

Organism: Homo sapiens
Source: miEAA, miRTarBase mature

microRNAs (73):
hsa-miR-646, hsa-miR-3935, hsa-miR-212-3p, hsa-miR-449b-3p, hsa-miR-5011-5p, hsa-miR-221-5p, hsa-miR-34a-3p, hsa-miR-16-5p, hsa-miR-615-3p, hsa-miR-3622b-5p, hsa-miR-5589-5p, hsa-miR-4642, hsa-miR-3662, hsa-miR-613, hsa-miR-424-5p, hsa-miR-15a-5p, hsa-miR-124-3p, hsa-miR-6508-5p, hsa-miR-3682-3p, hsa-miR-340-5p, hsa-miR-4731-5p, hsa-miR-4282, hsa-miR-195-5p, hsa-miR-1258, hsa-miR-302b-5p,
hsa-miR-6771-3p, hsa-miR-203a-3p, hsa-miR-1343-3p, hsa-miR-6881-3p, hsa-miR-8066, hsa-miR-132-3p, hsa-miR-1271-5p, hsa-miR-103a-3p, hsa-miR-4496, hsa-miR-4646-5p, hsa-miR-6716-5p, hsa-miR-410-3p, hsa-miR-140-3p, hsa-miR-374b-3p, hsa-miR-545-3p, hsa-miR-503-5p, hsa-miR-3148, hsa-miR-548p, hsa-miR-8073, hsa-miR-497-5p, hsa-miR-6783-3p, hsa-miR-671-5p, hsa-miR-3128, hsa-miR-8067, hsa-miR-96-5p,
hsa-miR-1-3p, hsa-miR-15b-5p, hsa-miR-196a-5p, hsa-miR-376a-2-5p, hsa-miR-3163, hsa-miR-206, hsa-miR-302d-5p, hsa-miR-4524b-5p, hsa-miR-3133, hsa-miR-877-3p, hsa-miR-660-5p, hsa-miR-4524a-5p, hsa-miR-3161, hsa-miR-107, hsa-miR-4786-3p, hsa-miR-141-5p, hsa-miR-302a-5p, hsa-miR-204-3p, hsa-miR-500a-5p, hsa-miR-186-5p, hsa-miR-182-5p, hsa-miR-302c-5p, hsa-miR-6838-5p
